GO term: GPI-linked ephrin receptor activity
Species: Xenopus laevis
Database: Gene Ontology annotations
Description: Combining with a GPI-anchored ephrin to initiate a change in cell activity.
Identifier: GO:0005004
Synonyms: GPI-linked Eph receptor activity
Parent terms: is a ephrin receptor activity
Aspect: molecular function
Evidence codes: ISS sequence or structural similarity

Genes annotated directly (2):
- epha4.L (EPH receptor A4 L homeolog): enables, ISS
- epha4.S (EPH receptor A4 S homeolog): enables, ISS
